# protein phosphatase inhibitor activity

Organism: Xenopus tropicalis
Source: Gene Ontology annotations
Aspect: molecular function
Evidence codes: IBA biological aspect of ancestor; IEA electronic annotation

Binds to and stops, prevents or reduces the activity of a protein phosphatase.

Genes annotated directly (1):
- ppp1r2 (protein phosphatase 1 regulatory inhibitor subunit 2): enables, IEA; IBA

Genes annotated directly: enables, IEA (8):
phactr1, phactr2, phactr3, ppp1r17, ppp1r1a, ppp1r1b, ppp1r1c, ppp1r26

Further genes annotated to more specific terms (8):
- ppp1r11 (protein phosphatase 1 regulatory inhibitor subunit 11)
- pabir3 (PABIR family member 3)
- ppp1r14d (protein phosphatase 1 regulatory inhibitor subunit 14D)
- ppp1r14a (protein phosphatase 1 regulatory inhibitor subunit 14A)
- ppp1r8 (protein phosphatase 1 regulatory subunit 8)
- pabir2 (PABIR family member 2)
- ppp1r14c (protein phosphatase 1 regulatory inhibitor subunit 14C)
- ppp1r14b (protein phosphatase 1 regulatory inhibitor subunit 14B)

Identifier: GO:0004864
Synonyms: phosphoprotein phosphatase inhibitor activity
Parent terms: is a phosphatase inhibitor activity; is a protein phosphatase regulator activity
Child terms with annotated genes: protein serine/threonine phosphatase inhibitor activity (9)
